Organism: Homo sapiens
Source: miEAA, NPInter mature

microRNAs (32):
hsa-miR-214-5p hsa-miR-142-3p hsa-miR-23a-3p hsa-miR-367-3p hsa-miR-4500 hsa-miR-130a-3p hsa-miR-6884-5p hsa-miR-196b-3p hsa-miR-25-3p hsa-miR-200a-5p hsa-miR-1271-3p hsa-miR-340-5p hsa-miR-5688 hsa-miR-431-5p hsa-miR-92b-3p hsa-miR-372-3p hsa-miR-92a-1-5p hsa-miR-495-3p hsa-miR-363-5p hsa-miR-186-3p hsa-miR-542-3p hsa-miR-96-5p hsa-miR-379-3p hsa-miR-5590-3p hsa-miR-23c
hsa-miR-324-3p hsa-miR-3529-5p hsa-miR-489-3p hsa-miR-21-3p hsa-miR-141-3p hsa-miR-223-3p hsa-miR-23b-3p

microRNA set: NONHSAG035666
